# KCNQ2

Organism: Homo sapiens
Source: Harmonizome dataset NURSA Protein-Protein Interactions
Set type: interacting protein
Association: protein-protein associations by co-occurrence of proteins in complexes recovered using IP-MS
Measurement: protein complex by immuno-precipitation followed by mass spectrometry

potassium channel, voltage gated KQT-like subfamily Q, member 2. The M channel is a slowly activating and deactivating potassium channel that plays a critical role in the regulation of neuronal excitability. The M channel is formed by the association of the protein encoded by this gene and a related protein encoded by the KCNQ3 gene, both integral membrane proteins. M channel currents are inhibited by M1 muscarinic acetylcholine receptors and activated by retigabine, a novel anti-convulsant drug. Defects in this gene are a cause of benign familial neonatal convulsions type 1 (BFNC), also known as epilepsy, benign neonatal type 1 (EBN1). At least five transcript variants encoding five different isoforms have been found for this gene. [provided by RefSeq, Jul 2008] (NCBI Entrez Gene Database, 3785)

Genes (6):
RAB5A IRAG2 ARHGEF25 DIO1 H2BC3 APC2

Link: http://www.ncbi.nlm.nih.gov/gene/3785
